KLHL3 (Homo sapiens): relations recorded in MSigDB transcription factor motif sets

KLHL3 has its expression controlled by AR; ETS2; FOXJ1; FOXO4; GFI1; MAFG; MAZ; NFE2L1; PAX2; SPI1; SRF; STAT5A; STAT6; TCF3.